Congenital ectodermal dysplasia with hearing loss
Homo sapiens, Enrichr library Rare Diseases AutoRIF Gene Lists

Set type: genes associated with a disease
Resource: https://amp.pharm.mssm.edu/geneshot/

Genes (26):
- ABO (ABO, alpha 1-3-N-acetylgalactosaminyltransferase and alpha 1-3-galactosyltransferase)
- ATE1 (arginyltransferase 1)
- ATOH1 (atonal bHLH transcription factor 1)
- BCR (BCR activator of RhoGEF and GTPase)
- CD59 (CD59 molecule (CD59 blood group))
- CKAP4 (cytoskeleton associated protein 4)
- GAN (gigaxonin)
- GJA1 (gap junction protein alpha 1)
- GJB2 (gap junction protein beta 2)
- GJB3 (gap junction protein beta 3)
- GJB4 (gap junction protein beta 4)
- GJB6 (gap junction protein beta 6)
- GNA11 (G protein subunit alpha 11)
- GPI (glucose-6-phosphate isomerase)
- HES5 (hes family bHLH transcription factor 5)
- HLA-A (major histocompatibility complex, class I, A)
- HLA-B (major histocompatibility complex, class I, B)
- PIGL (phosphatidylinositol glycan anchor biosynthesis class L)
- PKD2 (polycystin 2, transient receptor potential cation channel)
- PKHD1 (PKHD1 ciliary IPT domain containing fibrocystin/polyductin)
- PMAIP1 (phorbol-12-myristate-13-acetate-induced protein 1)
- PORCN (porcupine O-acyltransferase)
- SP1 (Sp1 transcription factor)
- TLE2 (TLE family member 2, transcriptional corepressor)
- TP63 (tumor protein p63)
- UBR1 (ubiquitin protein ligase E3 component n-recognin 1)
